Gene set: RH30
Species: Homo sapiens
Database: Harmonizome dataset DepMap CRISPR Gene Dependency
Description: Alveolar Rhabdomyosarcoma cell line (Cancer Dependency Map)
Link: https://depmap.org/portal/cell_line/ACH-000833
Set type: cell line
Association: gene-cell line associations by sensitivity of cell line to gene knockdown
Measurement: relative cell proliferation

Genes (1003):
SLC17A6, ZMAT1, IFT54, SCP2D1, AQP1, CNDP2, KCNE1, ACOT2, HOOK2, CCDC122, MIMS2, MC5R, ADAMTS1, SYN3, REPIN1, PEAK3, CNTN4, NUDT7, ST8SIA1, CDKN2D, HS6ST2, ALOX15B, R3HDM2, OR1J2, LIX1,
SNX9, MGME1, CD164L2, DMBX1, OR3A1, CLEC4G, MYOD1, OSBPL6, NALCN, TAAR2, MUC16, KRT34, WNT8A, PAX3, ACVR1C, C8B, SPATS2L, TWIST1, NTRK3, PLPP7, CLPSL2, CDKN1C, KCNK6, GIPC3, TMEM181,
STARD3NL, DBN1, EPHA4, RTBDN, ZNF146, SGSM2, SAXO5, CACNG2, FST, SLC16A13, TMEM80, DCHS2, ADGRA2, TRHDE, CLEC5A, KMO, OR9Q1, ZNF358, IP6K3, RAB9A, MID1, TPCN1, SLC39A8, PKDCC, NCOA1,
C21orf91, AP2A2, ZNF575, FOXD2, COL8A2, ZNF589, VMO1, PARD3B, UNC5CL, LAD1, DSCAM, TMEM213, WWP1, PADI3, CCKBR, EYA2, CDHR2, NEFM, TRIM77, PRDM2, SERINC1, MAOB, BMP8A, TOR1AIP1, RSPH4A,
ZNF266, ZFAND3, CDKN2C, ACSS2, STAC3, GPR31, CALHM3, IL2RB, ALKBH8, SLC7A7, NPFF, ABTB3, VSX1, KRT35, LEPR, KCNH2, SLC37A1, CLEC14A, ADO, CADM1, CXorf65, FGF8, ATP8A1, CENPB, CLCA2,
MMP21, CT47B1, LRRC20, SLC15A2, DMBT1, PVR, ASB1, KLHL27, UGT8, HIF3A, RABEP2, CDCP1, SLC45A2, CIDEC, MUC17, TDRKH, SCARB1, TCAF1, CGNL1, GLYAT, IGSF5, ANKK1, PLA1A, BEND5, SAXO2,
SDR9C7, CRABP2, DENND1A, WNT9A, HLA-E, HEMK1, ZNF470, A1BG, TMEM25, DAPK1, C1orf21, TAPBPL, SEMA5B, CDC42SE2, TRIM21, RPUSD1, TUBA1A, KNG1, TRIM67, ZNF576, EFCAB12, PCBD2, TNNT1, MSRB1, NADK,
ZNF670, ADPRS, CMTM7, TNFRSF6B, BCHE, OBI1, MYCN, SOFU1, ZNF276, ALDH6A1, TCF15, STK10, DYNLRB2, HTRA2, IZUMO4, DNAJB5, CDYL2, TMA7, OCSTAMP, ACSL6, NCK1, HOXA10, SIT1, HSD11B2, ITSN1,
CA10, ATP1B2, SLC2A8, RD3, RAMP2, NLRP10, GNG12, RNF38, ACADL, KBTBD13, SV2C, SLC41A1, USF3, RPL3L, GLO1, HOXB8, HRH3, HES5, CCN3, GUCY2D, PHLDA1, KCND1, NBEAL2, SNPH, GPR84,
LRRD1, FUOM, MYO18B, CPXM2, ZSCAN16, ZBTB46, COXFA4L2, MAB21L1, SDS, TRIM45, LGALS1, SPRED3, UBQLN2, AQP3, KCTD5, SCUBE3, TH, CAV2, NNT, HPSE, SLC2A13, LRRTM1, NYAP2, ARHGAP21, CAPN3,
ZNF7, EDAR, IQCN, LRCH3, CLCN2, LGALS7, OR2W1, PRTG, MELTF, LRCH2, JRKL, TCEAL1, SPART, KIT, GLI1, NPNT, SLC35D2, UBXN2B, NOX5, ERO1A, AVPR2, SIX1, DNM3, TMBIM6, SHKBP1,
CRHR1, SPTBN5, MAP3K20, TBC1D24, PASK, MUTYH, FOXO1, INHBC, GPR78, RFTN1, C10orf120, PLA2G6, ADAD2, CLPX, SPACA9, APOA5, TARBP1, PPP3CA, FCER1G, MACROH2A2, FKBP4, NTN1, CABYR, RAB40A, CLEC3B,
OR2L13, CDH8, ZNF71, TMPRSS5, STARD13, NR1H4, TM4SF5, TNNC2, BIRC7, LRRN1, FOXJ3, PHF11, COL10A1, ASAP2, MDGA1, SCUBE1, FGF20, HOMER3, SLC2A4, ANKLE1, RUNX2, ZNF92, CDKL5, TRPM5, ARID4A,
HLA-DQB1, EVC, OSBPL3, TCF7L1, PDE6C, TAC4, RAB43, SPPL2C, SHISAL2A, NBEA, OR2T12, C4orf46, RTN1, CCNL2, SMIM21, GPR17, CTNNAL1, SDC3, BIK, HEATR6, CCDC17, MFHAS1, ZNF394, OR1I1, CETN1,
KLHL26, KLF3, TDRD9, NT5C1A, LIN28A, KLHDC1, ADH1B, MAL, MDH1, ZBTB48, KRT20, DEFB131A, SP9, LCNL1, DRC10, AMER3, TXNDC15, FUT9, ALPG, ITK, CLHC1, AQP11, PYCR2, FAM135A, BARX2,
HPD, CLDN19, STIM2, PDZRN4, PLEKHJ1, DELE1, UGT1A8, TMEM38A, CCN6, SCAMP2, SIVA1, SELENOI, GPR146, FPR3, CACNG4, COL12A1, GNB3, ACTR3B, RANGRF, TENT4B, FAR1, FNDC9, NADK2, CLINT1, TJP3,
NSUN2, STKLD1, H3C10, CD52, PDHB, GLIPR1, GPX3, KDM5A, OR4K5, MAST1, BCL9, IL36RN, SPAST, UBE3C, CCL1, WDTC1, NDRG1, LZTS3, PZP, TMEM88, DLK1, NICOL1, LIPF, TTC22, CAMP,
SLC30A10, PPP4R3B, MYLK4, KLHL9, CBS, BTBD9, ASTN2, MEGF6, PPP1R12B, CABP7, NGF, SERP1, TMEM154, GAA, ZBED2, TAS2R10, MYO1G, SNORC, CLSTN1, FOXF2, SMOC2, NEURL1B, TMEM178A, IGFBP3, TCF12,
TMEM81, DFFB, OSBPL10, RHOBTB2, HTR3C, TNFRSF9, PTRHD1, GCNT3, FCRL3, IFNL2, ST7, TFAP2B, CTXN1, SPATA7, ARHGEF3, CLEC3A, NOD1, FOXL2, PBLD, EMSY, HIPK1, PCDHGB3, SLC25A29, FLNC, MOV10,
HSD3B7, ZNF282, SLC48A1, SIX2, TMEM61, TXNDC12, LAMTOR1, MMEL1, ACCSL, RLIM, IL34, ANKRD17, TRH, GABRD, LRRC8A, FAM174A, CYP2S1, EHBP1L1, SLC35E1, PRSS38, TMEM247, TMEM229B, SLC25A42, LPO, IZUMO2,
CUL4B, DNAH1, CBX6, RBM20, IL7R, TTLL9, ING2, GATD3, HMOX1, ECI2, ZNF785, VWC2L, ARMC9, KIF26A, POTED, FMO1, CRMP1, CREB3L4, EIF4EBP3, SATB1, HELB, LONRF3, HIF1A, TRIM42, H3C6,
SPEM2, FDFT1, RLN2, KIF21B, ZNF497, TPPP3, FAM193A, BCDIN3D, PRPF40B, ARFIP2, SLC43A3, STRIP2, TGFB1, CPNE5, VEGFA, FAHD2B, OTOS, CROT, SP6, CSPP1, KIAA1210, CLEC2L, DAND5, CCT8L2, IGF2,
CLPB, CDK2AP2, TXNL1, BCKDK, ZNF223, NR2F1, EPS8, TMEM256, SMARCAL1, NUDT16L1, ATP6V0E1, MS4A12, SPCS1, BMAL1, TMC2, PRDM12, KRT38, IRS1, RSF1, SPRY4, ACSBG1, TREX1, ITGA5, DYNLT1, F9,
ST6GALNAC6, REXO2, TEX264, PLVAP, COPS9, COBLL1, DYRK3, ORMDL3, B4GALT6, COL27A1, GLDC, PRRG1, ARL14EPL, RPS6KB1, ASIC1, PRDX2, RUFY3, MBD3L1, CDC42EP1, SLC25A1, PTH2, PABPN1L, LNX1, MPIG6B, SYT11,
AGAP1, ATF6B, SPSB3, AGPAT4, TPSD1, TSLP, HLA-DOB, SLC26A2, NPHS1, COL21A1, MGARP, RFC1, MINDY2, SLAIN1, TBC1D10B, TRABD2B, SPATC1, SLC7A11, SNTB1, COL16A1, NCDN, RTL3, FGFBP1, KCNJ16, L3HYPDH,
RASL10B, RNF167, ZBTB39, ANO9, ULK1, MARK1, ANKRD13B, HEXB, TTLL6, NR4A3, EIF4E2, FSBP, SNTG2, MXD4, CAPN10, ERG28, SRA1, CCN4, CISD1, EML3, UBAP2, RAB27B, HPCAL4, SPEF2, TMEM151A,
RAB11FIP2, TPST2, ZBTB22, PNMA1, ASB2, SOCS1, XK, SEC14L3, PMVK, REG1B, ADAMTS13, MFSD1, SPAG1, PITPNC1, MIP, OSBP2, ZNF557, TMEM260, NMNAT3, MOB2, GSX1, UBXN1, CPNE2, BATF2, SEMA3F,
OR2V1, TBX18, SLC25A51, R3HCC1, TRIM47, TMCO4, PYGO1, COL4A3, LGALS3, USP53, CD1E, IDH2, ARHGAP31, FBXL15, CLTB, PNPLA7, EBF4, KRT40, PPFIA3, ARHGAP45, P3H1, POC1B, NR5A1, FOXRED1, CTNS,
TMEM208, SPHK1, CAMK1D, FAIM2, DNASE1L1, SOX9, STXBP5, PROCA1, CCDC39, GABRA6, SCIMP, COX6A2, RPRM, EGF, EFCAB6, TNIP3, ARMH4, PITPNM3, HS3ST3A1, PLIN3, NPM3, CFAP95, TGFB3, APOBEC3C, LOXL4,
OR1N1, PUM2, STK35, MSR1, CROCC, OR8B3, NACC2, MAPK14, DEFB113, CTTNBP2NL, ASB17, DAOA, HNRNPD, LIMS2, MAGEB6, IZUMO1, ZBTB5, TLE1, ATP5MK, S100A6, IGLL5, COX18, INHBE, OPCML, PARM1,
ABCD4, ANXA11, OAS3, PMM1, C16orf89, TRMT61B, DEFB129, CCDC24, NT5E, DEFB112, CXCL14, ARL8B, ZNF585B, MICALL2, ZIC1, ABR, KLHL30, GRAMD1B, GIP, DUSP3, UBE2E1, IL4I1, LIPT2, UQCR11, CACNA2D2,
SLC14A2, CALHM2, KCNH3, PER3, PIWIL3, OR13C2, MMP20, CYP24A1, NUDT17, CCDC184, PATE4, MARCHF4, PRRT1, OR7C1, OR13J1, ARHGEF33, CCDC3, IL18R1, RAB31, POLR3D, TFF3, WDR90, CFAP276, FBXO16, LYRM2,
OVOL1, LIN7B, PAXX, RCAN1, LRRN4CL, DOK6, PROK1, RASAL2, H3C4, FOXR2, DCK, SRSF4, BCL6B, ADAM20, PIGG, CBLB, TBC1D12, LCE3A, IGDCC3, TMEM132D, ANK2, IGHMBP2, HESX1, GLCCI1, C1QTNF4,
SAA4, CIZ1, LZTR1, NAA38, SPMIP5, MACC1, ATP6V1B1, TSNAXIP1, PRSS27, PBX3, DUSP15, MROH1, KRTAP5-6, RAB33A, PTOV1, STX10, IGF1R, SAMD15, OR52D1, KNSTRN, CCDC171, FICD, NEUROG3, KCNS2, SLC35D4,
LRRC4B, EOLA2, FXYD1, PYURF, ADAMTS6, MTO1, ANTKMT, SETD5, RFX6, TOB2, CSMD2, PLEKHH1, TMEM71, SLC46A3, CCNY, NANOS2, CRTAM, SOX30, TRAPPC6A, HOXD1, MTF1, FBXW10B, TACC1, TEDC2, TMED1,
TRMO, GLDN, TNIK, OR7G2, CEACAM5, ZFP37, PPL, MFSD2B, XRCC1, MICAL2, TMEM50A, CRYBA2, MVB12A, AMPD2, OR6P1, ZKSCAN3, PRKCG, GPR174, RIMS1, OR8B2, SRRD, CGRRF1, LRTM1, AEBP1, ERI2,
NHSL3, FDXACB1, UBD, ANXA3, ARL3, LCP1, P2RY12, KCNMB4, H2AC25, ARSF, IHH, HNRNPLL, CFAP210, EPN3, GLB1, B3GALNT2, TEX44, DRC11, WASF2, OOSP2, SERPINA10, SHISA2, NDUFV2, HLA-G, TK1,
FAM89B, FAM185A, DHRS3, TF, DOCK9, OR6C75, VSX2, TTC38, RIBC1, SOWAHB, FAM114A1, HDAC6, POU4F2, SEC62, RBFA, EYA1, PPFIBP1, ULK4, PCYT1B, SMYD4, PPP1R3E, GPAM, DLGAP1, ZYX, FTO,
HPS6, KXD1, STX3, GIMAP7, RFXAP, TYROBP, PRKACA, MYH4, AMPD3, CXCR1, TAFA5, SPTB, RLN3, CYB561D1, SERPINB13, SFRP2, PDE12, GJC3, SERPINE3, ANK1, OR52L1, USP2, SCAI, NDUFV1, MOSPD3,
NEGR1, KLF11, TCL1B, CDC50A, ADPGK, PDZRN3, STAB1, FAM222B, CYB561, CIMIP2C, FBXO41, GTF2IRD1, RNF213, TNFAIP8, ALOXE3, NFATC4, IRX2, ZNF792, MT1HL1, TBC1D2B, MRPL40, ICOS, EVA1C, TCIRG1, DNALI1,
DDX43, ADAMTS16, MDH2
